Transcription factor: ZBED1 (zinc finger BED-type containing 1)
Species: Homo sapiens
Database: ChEA3 tissue library, heart
Content: genes co-expressed with the factor in samples of this tissue

Co-expressed genes (300):
C6orf47, GPS2, GBGT1, LGALS9, NINJ2, NUDT7, POLDIP2, LAP3, IQSEC3, ARIH2, PINK1, OAS1, SYNM, AK1, ABHD11, PRR34, ABHD16A, NEURL4, THTPA, RP3-461F17.3, TGFBR3L, SLC25A18, KIAA0040, TIRAP, RBFA,
RP13-512J5.1, SIGLEC16, ADIRF, NAA60, KIAA1614, SIGLEC11, OPLAH, MDP1, OR7E47P, CTXND1, CD33, BEND3P3, CTD-3088G3.8, SULT1A4, AAMDC, SPAAR, ZFP92, SERGEF, RNASE4, VXN, MRPL36, RPS2P32, NOL12, CD48, RP11-574E24.3,
SEC16B, MRPS2, RIOX1, CELF6, RP11-104G3.2, GPR132, RP11-111F5.5, RITA1, C1QTNF9B, FAM151A, SLC38A3, RP11-96A1.4, OVCA2, BEND3P1, MPEG1, CPT2, VPS11, FTCDNL1, RPL23AP1, TTC36, REP15, HSD17B3, PIK3R6, ADAD2, IL2RA,
ZNF174, RP11-106M3.2, MRAP, TMEM139, CSPG4P13, FLRT1, NUDT3, KIZ, MISFA, TRDC, RP11-903H12.5, HLA-J, HCAR2, ZFP41, RNASE2, MALL, TLR2, LILRA6, FAM182B, CBR3, MBLAC1, PTCHD3P1, LILRA3, AP003419.11, HCG27,
RP11-236F9.2, RHBDL2, CCDC32, ACOT6, BLNK, RP11-141C7.2, SLC25A1P5, CCDC192, ZFAT, PIGBOS1, CT62, PPP1R2, AC010731.4, HSD17B13, ADAM20P1, CPO, SYNJ2BP-COX16, RPS9P1, ENDOU, ACR, RP11-822E23.6, LRTM3, RRN3P2, HLA-K, ZNF536,
C1QTNF9, GCSHP3, RP11-6L6.2, SMIM2, ZNF883, TCP10L, TRAF3IP3, RP11-755J8.1, OGFOD2, MRPL46, BMS1P3, GUCY2C, CCL3, MAFIP, RP11-506K19.1, NRN1L, RGS5, LRCOL1, NUDT14, RP11-1221G12.2, BP-2171C21.2, PSMB9, RASA4CP, MBL1P, GRIP2,
LINC00674, C10orf143, MUC22, ZNF512, RP11-134G8.6, AGAP10P, MEI4, AC007283.4, AC004381.8, SULT1A3, GFOD3P, RP11-403P17.5, RPL23AP87, TMEM265, RP1-302G2.5, RP11-848P1.9, SUGT1P3, AP002884.2, RP11-697N18.3, SKOR1, PPP1R42, RP11-213G2.1, CALHM6, YTHDF3, RP11-204M4.2,
CERS6, RP11-108M9.5, RP11-250H24.2, RP13-33H18.1, IGSF22, XXBAC-BPG181B23.6, NUP210P3, APOBEC3A, ABCB1, RP11-274B21.12, AKR1C8, MUC5B, AP000347.4, SLC24A4, RP11-69H7.2, TEX12, IFNAR2, RP11-295P9.13, NBEAP1, RP5-937E21.8, SPDYE18, SLC5A10, GPR79P, TP53TG3D, FXYD2,
RP4-803A2.2, IDS, TPBGL, KRT6A, RP11-17M15.2, RP11-475I24.9, ZNF839P1, ZNF550, SAA2, PZP2P, AF011889.5, PLA2G4E, ADAP2, C20orf204, RASA4DP, LRRC77P, NUPR2, RP4-614O4.11, GOLGA8M, COX20, AC016582.2, NR2E3, ANTXRL, RP11-50E11.2, PGBD4P3,
GJA9, HCG22, SIGLEC22P, AP4B1, HSFY2, ERVMER34-1, KRT5, GXYLT1P4, RP11-795F19.5, MIPEPP3, RP11-73B2.6, HCAR3, PKD1L3, VPS51, RP11-368J21.3, LGALS17A, RPL23AP34, LY6D, ERICH6, RNASE3, XX-FW81066F1.2, HNRNPCP3, RP11-392E22.5, GHRL, RP11-231P20.5,
AC009120.3, JRK, RP11-403I13.4, FLVCR2, ST3GAL1P1, SPNS3, SLX1B, AQP2, TNF, PRSS51, AC090958.5, FAM238A, RP11-262H14.11, MANEAL, OR5BK1P, TMEM102, SNX18P26, PDXDC1, AC130709.1, RP11-382B18.5, RP11-211N8.3, FCGR1A, GLUD1P2, C3orf86P, CTD-2547E10.6,
RP11-84A14.6, MKRN3, MSH5-SAPCD1, UGT1A6, FAM25A, SAA2-SAA4, SDHAP1, MT1DP, OR2A1, KRT13, CTD-2666L21.1, ACSM4, CCDC196, ANKRD20A17P, CTD-2285G11.1, KIF9, PPP1R2P1, CDR1, ST6GALNAC6, RP11-231C14.6, ZNF705A, TMEM61, FAM187B2P, KDM8, POLR1H
